Organism: Danio rerio
Source: Alliance of Genome Resources curated wild-type expression (part 4 of 4)
Aspect: zebrafish anatomy
Further genes annotated only to more specific terms: 888

Genes expressed here, continued:
- rps2: (Larval:Day 5, RNA in situ)
- rrad: (Pharyngula:Prim-15, RNA in situ); (Pharyngula:Prim-5, RNA in situ); 5 more
- rrm1: (Segmentation:26+ somites, RNA in situ); (Pharyngula:Prim-5, RNA in situ); 1 more
- rspo1: (Hatching:Long-pec, RNA in situ); (Pharyngula:High-pec, RNA in situ)
- rspo3 (R-spondin 3): (Segmentation:14-19 somites, RNA in situ); (Segmentation:26+ somites, RNA in situ); 4 more
- rtca: (Pharyngula:Prim-25, RNA in situ); (Pharyngula:Prim-15, RNA in situ); 1 more
- rtn1a: (Segmentation:14-19 somites, RNA in situ)
- rtn4rl2b: (Larval:Day 5, RNA in situ)
- rufy3: (Pharyngula:High-pec, RNA in situ); (Hatching:Long-pec, RNA in situ)
- rxfp1: (Pharyngula:Prim-5, RNA in situ) PMID:21158758; (Segmentation:14-19 somites, RNA in situ) PMID:21158758
- rxfp2l: (Pharyngula:High-pec, RNA in situ); (Larval:Day 5, RNA in situ); 3 more
- rxfp3.2b (relaxin family peptide receptor 3.2b): (Pharyngula:Prim-5, RNA in situ) PMID:24147554; (Segmentation:14-19 somites, RNA in situ) PMID:24147554; 2 more
- rybpa: (Segmentation:26+ somites, RNA in situ); (Segmentation:20-25 somites, RNA in situ); 3 more
- ryr2a (ryanodine receptor 2a (cardiac)): (Hatching:Long-pec, RNA in situ) PMID:22168922; (Pharyngula:Prim-5, RNA in situ) PMID:22168922
- sall1a: (Pharyngula:High-pec, RNA in situ); (Segmentation:20-25 somites, RNA in situ); 9 more
- sall2: (Pharyngula:Prim-15, RNA in situ); (Pharyngula:Prim-5, RNA in situ); 5 more
- sall3a: (Pharyngula:Prim-5, RNA in situ) PMID:12590351; (Larval:Protruding-mouth, RNA in situ) PMID:12590351; 1 more
- sall4 (spalt-like transcription factor 4): (Pharyngula:Prim-5, RNA in situ); (Segmentation:20-25 somites, RNA in situ); 1 more
- sars1: (Pharyngula:Prim-5, RNA in situ) PMID:34872004; (Larval:Protruding-mouth, RNA in situ) PMID:34872004; 2 more
- satb1a: (Pharyngula:Prim-25, RNA in situ); (Pharyngula:Prim-15, RNA in situ); 5 more
- saxo6 (stabilizer of axonemal microtubules 6): (Pharyngula:Prim-15, RNA in situ) PMID:27658201; (Pharyngula:Prim-5, RNA in situ) PMID:27658201
- sb:cb1042: (Segmentation:26+ somites, RNA in situ); (Pharyngula:Prim-25, RNA in situ); 3 more
- sb:cb1050 (sb:cb1050): (Segmentation:20-25 somites, RNA in situ); (Segmentation:26+ somites, RNA in situ); 1 more
- sb:cb11: (Pharyngula:Prim-25, RNA in situ); (Segmentation:14-19 somites, RNA in situ); 3 more
- sb:cb222: (Segmentation:26+ somites, RNA in situ); (Segmentation:20-25 somites, RNA in situ); 2 more
- sb:cb226: (Hatching:Long-pec, RNA in situ); (Pharyngula:High-pec, RNA in situ)
- sb:cb25 (sb:cb25): (Segmentation:26+ somites, RNA in situ); (Pharyngula:Prim-25, RNA in situ); 3 more
- sb:cb306: (Hatching:Long-pec, RNA in situ); (Pharyngula:High-pec, RNA in situ); 6 more
- sb:cb319: (Pharyngula:Prim-25, RNA in situ); (Pharyngula:Prim-15, RNA in situ); 3 more
- sb:cb338: (Pharyngula:Prim-5, RNA in situ); (Segmentation:26+ somites, RNA in situ); 1 more
- sb:cb55: (Pharyngula:High-pec, RNA in situ); (Hatching:Long-pec, RNA in situ)
- sb:cb552: (Pharyngula:Prim-25, RNA in situ); (Pharyngula:Prim-15, RNA in situ)
- sb:cb571: (Segmentation:20-25 somites, RNA in situ); (Segmentation:26+ somites, RNA in situ); 1 more
- sb:cb592: (Pharyngula:Prim-5, RNA in situ); (Segmentation:20-25 somites, RNA in situ); 1 more
- sb:cb68: (Segmentation:26+ somites, RNA in situ); (Segmentation:20-25 somites, RNA in situ); 1 more
- sb:cb681: (Pharyngula:High-pec, RNA in situ); (Hatching:Long-pec, RNA in situ)
- sb:cb743: (Segmentation:20-25 somites, RNA in situ); (Pharyngula:Prim-5, RNA in situ); 3 more
- sb:cb774: (Pharyngula:Prim-25, RNA in situ); (Pharyngula:Prim-15, RNA in situ); 5 more
- sb:cb793: (Segmentation:14-19 somites, RNA in situ)
- sb:cb8: (Segmentation:20-25 somites, RNA in situ); (Pharyngula:Prim-5, RNA in situ); 1 more
- sb:cb81: (Segmentation:20-25 somites, RNA in situ); (Pharyngula:Prim-5, RNA in situ); 4 more
- sb:cb846: (Segmentation:26+ somites, RNA in situ); (Pharyngula:Prim-15, RNA in situ); 6 more
- sb:eu956: (Segmentation:14-19 somites, RNA in situ)
- scg3: (Pharyngula:Prim-15, RNA in situ); (Hatching:Long-pec, RNA in situ); 2 more
- scrt1a: (Pharyngula:Prim-5, RNA in situ) PMID:21448584
- scrt1b: (Pharyngula:Prim-25, RNA in situ); (Pharyngula:Prim-15, RNA in situ); 5 more
- scrt2: (Pharyngula:Prim-5, RNA in situ) PMID:21448584
- scube3: (Segmentation:26+ somites, RNA in situ) PMID:22609552
- sdc2: (Pharyngula:Prim-5, RNA in situ) PMID:23434743; (Segmentation:14-19 somites, RNA in situ)
- sdc3: (Pharyngula:Prim-5, RNA in situ) PMID:23434743
- sdc4: (Pharyngula:Prim-5, RNA in situ) PMID:23434743; (Pharyngula:Prim-5, RNA in situ) PMID:27143125
- sema3d: (Pharyngula:Prim-15, RNA in situ) PMID:26822689; (Larval:Day 5, RNA in situ) PMID:16467361; 12 more
- sema3fb: (Hatching:Pec-fin, RNA in situ) PMID:17879313; (Pharyngula:Prim-25, RNA in situ) PMID:17879313
- sema3gb: (Pharyngula:Prim-25, RNA in situ) PMID:17879313
- sema3h: (Pharyngula:Prim-25, RNA in situ) PMID:15939377; (Hatching:Pec-fin, RNA in situ) PMID:15939377; 2 more
- sema6cb: (Pharyngula:Prim-5, RNA in situ) PMID:21094219; (Pharyngula:Prim-25, RNA in situ) PMID:21094219; 2 more
- sema6d: (Hatching:Long-pec, RNA in situ) PMID:17897628
- septin3: (Pharyngula:Prim-5, RNA in situ) PMID:28261064
- septin5a (septin 5a): (Pharyngula:Prim-5, RNA in situ) PMID:28261064
- septin5b: (Pharyngula:Prim-5, RNA in situ) PMID:28261064
- serinc5: (Pharyngula:High-pec, RNA in situ); (Pharyngula:Prim-5, RNA in situ); 6 more
- sesn1: (Pharyngula:Prim-25, RNA in situ); (Pharyngula:Prim-15, RNA in situ)
- sfrp5: (Pharyngula:Prim-15, RNA in situ); (Pharyngula:Prim-25, RNA in situ); 3 more
- sh2d3cb: (Pharyngula:Prim-5, RNA in situ); (Segmentation:20-25 somites, RNA in situ); 3 more
- sh3bp4a: (Pharyngula:Prim-25, RNA in situ); (Pharyngula:Prim-15, RNA in situ)
- sh3gl2a (SH3 domain containing GRB2 like 2a, endophilin A1): (Pharyngula:Prim-25, RNA in situ); (Segmentation:20-25 somites, RNA in situ); 6 more
- shha: (Segmentation:20-25 somites, RNA in situ) PMID:33925390; (Pharyngula:Prim-5, RNA in situ) PMID:24823357; 35 more
- shhb: (Pharyngula:Prim-25, RNA in situ); (Pharyngula:High-pec, RNA in situ); 10 more
- shisa2a: (Pharyngula:Prim-5, RNA in situ); (Segmentation:26+ somites, RNA in situ); 2 more
- shisa9a (shisa family member 9a): (Pharyngula:Prim-5, RNA in situ); (Hatching:Long-pec, RNA in situ); 5 more
- shox2: (Segmentation:14-19 somites, RNA in situ) PMID:36594417; (Segmentation:14-19 somites, RNA in situ); 8 more
- si:ch211-132d3.4 (si:ch211-132d3.4): (Segmentation:20-25 somites, RNA in situ)
- si:ch211-170a17.1: (Pharyngula:Prim-15, RNA in situ); (Segmentation:20-25 somites, RNA in situ); 3 more
- si:ch211-170d8.2: (Pharyngula:Prim-5, RNA in situ); (Segmentation:26+ somites, RNA in situ); 2 more
- si:ch211-204c21.1: (Pharyngula:Prim-15, RNA in situ); (Segmentation:20-25 somites, RNA in situ); 3 more
- si:ch211-266c8.2: (Hatching:Long-pec, RNA in situ); (Pharyngula:High-pec, RNA in situ)
- si:ch73-364h19.1: (Segmentation:20-25 somites, RNA in situ); (Pharyngula:Prim-5, RNA in situ); 1 more
- si:dkey-239d21.1: (Pharyngula:Prim-15, RNA in situ); (Pharyngula:Prim-25, RNA in situ)
- si:dkey-56m19.5: (Pharyngula:Prim-5, RNA in situ); (Segmentation:20-25 somites, RNA in situ); 1 more
- si:dkeyp-72g9.4: (Pharyngula:Prim-15, RNA in situ); (Segmentation:26+ somites, RNA in situ); 3 more
- siah2l: (Hatching:Long-pec, RNA in situ) PMID:12915316; (Larval:Protruding-mouth, RNA in situ) PMID:12915316
- sid4: (Pharyngula:Prim-5, RT-PCR) PMID:15936329
- sim1a: (Hatching:Long-pec, RNA in situ) PMID:25478689; (Hatching:Long-pec, RNA in situ) PMID:16691572; 8 more
- sim1b: (Pharyngula:Prim-5, RNA in situ) PMID:19234064
- sim2: (Segmentation:20-25 somites, RNA in situ); (Pharyngula:Prim-15, RNA in situ); 4 more
- sipa1l2a: (Segmentation:20-25 somites, RNA in situ); (Pharyngula:High-pec, RNA in situ); 5 more
- sipa1l2b: (Pharyngula:Prim-15, RNA in situ); (Segmentation:20-25 somites, RNA in situ); 5 more
- six3b: (Segmentation:14-19 somites, RNA in situ); (Segmentation:14-19 somites, RNA in situ) PMID:29289755; 7 more
- skia: (Segmentation:14-19 somites, RNA in situ)
- skida1: (Segmentation:26+ somites, RNA in situ); (Pharyngula:Prim-25, RNA in situ); 3 more
- slc12a2: (Adult, RT-PCR) PMID:27453477
- slc12a4: (Segmentation:14-19 somites, RNA in situ)
- slc12a5b (solute carrier family 12 member 5b): (Adult, RT-PCR) PMID:27453477
- slc16a1b (solute carrier family 16 member 1b): (Pharyngula:Prim-25, RNA in situ); (Pharyngula:Prim-15, RNA in situ)
- slc16a3b: (Pharyngula:High-pec, RNA in situ); (Hatching:Long-pec, RNA in situ)
- slc17a6a: (Pharyngula:Prim-5, RNA in situ) PMID:25357195; (Pharyngula:Prim-5, RNA in situ) PMID:37783119
- slc17a6b: (Larval:Day 4, RNA in situ) PMID:17196531
- slc18a2: (Larval:Day 4, RNA in situ) PMID:18164283; (Hatching:Long-pec, RNA in situ) PMID:18164283
- slc25a12: (Pharyngula:Prim-5, RNA in situ); (Hatching:Long-pec, RNA in situ); 6 more
- slc25a14: (Adult, RNA in situ) PMID:21464954
- slc25a27: (Adult, RNA in situ) PMID:21464954
- slc2a3a: (Hatching:Long-pec, RNA in situ) PMID:31507372; (Larval:Protruding-mouth, RNA in situ) PMID:31507372; 1 more
- slc35g2b: (Pharyngula:Prim-5, RNA in situ); (Segmentation:20-25 somites, RNA in situ); 3 more
- slc3a2b: (Pharyngula:Prim-25, RNA in situ); (Segmentation:26+ somites, RNA in situ); 3 more
- slc60a1a: (Segmentation:20-25 somites, RNA in situ); (Segmentation:26+ somites, RNA in situ); 6 more
- slc6a1a: (Adult, RT-PCR) PMID:27453477
- slc6a1b: (Segmentation:20-25 somites, RNA in situ); (Pharyngula:Prim-25, RNA in situ); 7 more
- slc6a3: (Hatching:Pec-fin, RNA in situ) PMID:16498236; (Pharyngula:High-pec, immunohistochemistry) PMID:16498236; 17 more
- slit1a: (Pharyngula:Prim-15, RNA in situ) PMID:26822689; (Pharyngula:Prim-15, RNA in situ) PMID:33925390; 3 more
- slit2: (Pharyngula:Prim-15, RNA in situ) PMID:26822689; (Pharyngula:Prim-25, RNA in situ) PMID:33994352; 2 more
- slit3: (Pharyngula:Prim-15, RNA in situ) PMID:26822689
- slitrk2 (SLIT and NTRK-like family, member 2): (Pharyngula:Prim-15, RNA in situ); (Segmentation:26+ somites, RNA in situ); 3 more
- slitrk3a (SLIT and NTRK-like family, member 3a): (Hatching:Long-pec, RNA in situ) PMID:24123428
- slitrk5a: (Hatching:Long-pec, RNA in situ) PMID:24123428
- smad1: (Segmentation:14-19 somites, RNA in situ)
- smad3b: (Pharyngula:Prim-5, RNA in situ) PMID:12112463
- smad9: (Pharyngula:Prim-15, RNA in situ); (Pharyngula:Prim-25, RNA in situ); 1 more
- smc1a: (Pharyngula:Prim-5, RNA in situ) PMID:26206533
- smc2 (structural maintenance of chromosomes 2): (Hatching:Long-pec, RNA in situ) PMID:34572426
- smoc2: (Segmentation:20-25 somites, RNA in situ) PMID:25044883; (Segmentation:26+ somites, RNA in situ); 9 more
- sncb: (Segmentation:20-25 somites, RNA in situ) PMID:18521955; (Larval:Protruding-mouth, RNA in situ) PMID:40136228
- sncgb: (Larval:Protruding-mouth, RNA in situ) PMID:40136228
- sntb1: (Pharyngula:Prim-15, RNA in situ); (Pharyngula:Prim-5, RNA in situ); 4 more
- sorl1: (Segmentation:14-19 somites, RNA in situ)
- soul4: (Pharyngula:Prim-15, RNA in situ) PMID:21440679; (Pharyngula:Prim-25, RNA in situ) PMID:21440679
- sox10: (Segmentation:14-19 somites, RNA in situ) PMID:32555736
- sox11a: (Pharyngula:Prim-25, RNA in situ); (Segmentation:26+ somites, RNA in situ); 9 more
- sox11b: (Pharyngula:Prim-5, RNA in situ) PMID:10741422; (Pharyngula:Prim-5, RNA in situ) PMID:25010521; 1 more
- sox13: (Pharyngula:Prim-5, RNA in situ); (Segmentation:26+ somites, RNA in situ); 1 more
- sox19a: (Pharyngula:High-pec, RNA in situ); (Pharyngula:Prim-15, RNA in situ); 5 more
- sox19b: (Pharyngula:Prim-25, RNA in situ); (Segmentation:20-25 somites, RNA in situ); 6 more
- sox1a: (Pharyngula:Prim-5, RNA in situ) PMID:30760481; (Hatching:Long-pec, RNA in situ) PMID:31373552; 6 more
- sox1b: (Pharyngula:Prim-5, RNA in situ) PMID:16408288; (Pharyngula:Prim-5, RNA in situ) PMID:30760481; 1 more
- sox2: (Pharyngula:Prim-5, RNA in situ); (Segmentation:14-19 somites, RNA in situ); 5 more
- sox21a: (Segmentation:14-19 somites, RNA in situ)
- sox21b: (Segmentation:10-13 somites, RNA in situ) PMID:21492149; (Segmentation:20-25 somites, RNA in situ) PMID:21492149
- sox3: (Pharyngula:High-pec, RNA in situ); (Segmentation:20-25 somites, RNA in situ); 7 more
- sox4a: (Segmentation:14-19 somites, RNA in situ) PMID:25557621; (Segmentation:20-25 somites, RNA in situ); 7 more
- sox4b: (Pharyngula:Prim-15, RNA in situ); (Pharyngula:Prim-25, RNA in situ); 5 more
- sox5: (Pharyngula:Prim-25, RNA in situ); (Pharyngula:Prim-15, RNA in situ)
- sox9b: (Segmentation:10-13 somites, RNA in situ) PMID:22295061; (Segmentation:14-19 somites, RNA in situ) PMID:20014404; 2 more
- sp5l: (Pharyngula:Prim-5, RNA in situ); (Segmentation:20-25 somites, RNA in situ); 1 more
- sp8a (sp8 transcription factor a): (Pharyngula:High-pec, RNA in situ); (Hatching:Long-pec, RNA in situ); 2 more
- sp8b: (Pharyngula:Prim-25, RNA in situ); (Pharyngula:High-pec, RNA in situ); 6 more
- spaw: (Segmentation:10-13 somites, RNA in situ) PMID:21937597
- spega: (Pharyngula:Prim-15, RNA in situ); (Segmentation:20-25 somites, RNA in situ); 5 more
- spock1: (Segmentation:20-25 somites, RNA in situ); (Segmentation:26+ somites, RNA in situ); 3 more
- spock3: (Pharyngula:Prim-25, RNA in situ); (Pharyngula:Prim-15, RNA in situ)
- spon1b (spondin 1b): (Pharyngula:High-pec, RNA in situ); (Hatching:Long-pec, RNA in situ)
- spout1: (Segmentation:14-19 somites, RNA in situ)
- spra: (Pharyngula:Prim-5, RNA in situ) PMID:17024299
- spred2b: (Adult, RNA in situ) PMID:27427471
- spry1: (Larval:Day 5, RNA in situ) PMID:18729221; (Hatching:Long-pec, RNA in situ) PMID:18729221; 4 more
- spry4: (Pharyngula:Prim-5, RNA in situ); (Pharyngula:Prim-5, RNA in situ) PMID:29648648; 8 more
- srrm4: (Segmentation:26+ somites, RNA in situ); (Segmentation:20-25 somites, RNA in situ); 2 more
- sst1.1: (Pharyngula:Prim-5, RNA in situ); (Hatching:Long-pec, RNA in situ) PMID:18799544; 2 more
- st3gal8: (Pharyngula:Prim-5, RNA in situ) PMID:25534026
- st6gal1: (Pharyngula:Prim-25, RNA in situ) PMID:20855889; (Pharyngula:Prim-5, RNA in situ) PMID:20855889
- st6gal2a: (Pharyngula:Prim-25, RNA in situ) PMID:20855889; (Pharyngula:Prim-5, RNA in situ) PMID:20855889; 1 more
- st8sia1: (Segmentation:26+ somites, RNA in situ) PMID:18642128; (Segmentation:5-9 somites, RNA in situ) PMID:18642128; 8 more
- st8sia2: (Pharyngula:Prim-5, RNA in situ); (Segmentation:20-25 somites, RNA in situ); 4 more
- st8sia3: (Pharyngula:Prim-25, RNA in situ) PMID:18642128; (Pharyngula:Prim-5, RNA in situ) PMID:18642128; 1 more
- st8sia5 (ST8 alpha-N-acetyl-neuraminide alpha-2,8-sialyltransferase 5): (Pharyngula:Prim-5, RNA in situ) PMID:18642128
- st8sia6 (ST8 alpha-N-acetyl-neuraminide alpha-2,8-sialyltransferase 6): (Hatching:Long-pec, RNA in situ) PMID:30709055
- stap2a: (Segmentation:20-25 somites, RNA in situ); (Segmentation:26+ somites, RNA in situ); 1 more
- stm: (Segmentation:14-19 somites, RNA in situ)
- stmn1a: (Pharyngula:High-pec, RNA in situ); (Hatching:Long-pec, RNA in situ)
- stmn2a: (Pharyngula:Prim-5, RNA in situ) PMID:19272335; (Pharyngula:Prim-5, RNA in situ) PMID:20621975
- stmn2b: (Segmentation:26+ somites, RNA in situ); (Segmentation:20-25 somites, RNA in situ); 3 more
- stmn4: (Segmentation:14-19 somites, RNA in situ) PMID:21061380; (Pharyngula:Prim-25, RNA in situ); 6 more
- stra6: (Segmentation:26+ somites, RNA in situ); (Pharyngula:Prim-15, RNA in situ); 4 more
- sulf1: (Hatching:Long-pec, RNA in situ) PMID:20981828; (Pharyngula:Prim-25, RNA in situ) PMID:20981828
- sulf2a: (Segmentation:26+ somites, RNA in situ); (Hatching:Pec-fin, RNA in situ) PMID:20981828; 9 more
- sulf2b: (Pharyngula:Prim-5, RNA in situ) PMID:20981828; (Hatching:Long-pec, RNA in situ) PMID:20981828; 2 more
- syn1: (Pharyngula:Prim-15, RNA in situ) PMID:25239370
- syn2a: (Larval:Protruding-mouth, RNA in situ) PMID:25239370
- syn2b: (Pharyngula:Prim-15, RNA in situ) PMID:25239370; (Larval:Protruding-mouth, RNA in situ) PMID:25239370
- syn3: (Pharyngula:Prim-15, RNA in situ) PMID:25239370
- syne1a: (Segmentation:14-19 somites, RNA in situ)
- syt11a: (Pharyngula:Prim-25, RNA in situ); (Pharyngula:Prim-15, RNA in situ); 3 more
- syt4: (Pharyngula:Prim-25, RNA in situ); (Pharyngula:High-pec, RNA in situ); 2 more
- syt5b: (Pharyngula:Prim-15, RNA in situ); (Segmentation:20-25 somites, RNA in situ); 6 more
- syt9a: (Pharyngula:Prim-15, RNA in situ); (Segmentation:20-25 somites, RNA in situ); 5 more
- tac1: (Hatching:Long-pec, RNA in situ) PMID:23528978; (Hatching:Long-pec, RNA in situ); 4 more
- tacc2: (Pharyngula:Prim-25, RNA in situ); (Segmentation:26+ somites, RNA in situ); 4 more
- tacr1a: (Pharyngula:Prim-5, RNA in situ) PMID:23256992; (Hatching:Long-pec, RNA in situ) PMID:23256992
- tacr1b: (Hatching:Long-pec, RNA in situ) PMID:23256992; (Pharyngula:Prim-5, RNA in situ) PMID:23256992
- tal1: (Larval:Day 4, RNA in situ) PMID:17559829
- tanc2a: (Hatching:Long-pec, RNA in situ) PMID:36534563
- tanc2b: (Hatching:Long-pec, RNA in situ) PMID:36534563
- tbr1b: (Larval:Day 4, RNA in situ) PMID:11118891; (Pharyngula:Prim-15, RNA in situ); 8 more
- tbx19: (Hatching:Long-pec, RNA in situ) PMID:25489906
- tbx2a (T-box transcription factor 2a): (Segmentation:10-13 somites, RNA in situ) PMID:24130849
- tbx2b: (Pharyngula:Prim-15, RNA in situ); (Pharyngula:Prim-5, RNA in situ) PMID:23667590; 11 more
- tbx4: (Pharyngula:Prim-5, RNA in situ) PMID:10664151
- tcf12: (Hatching:Long-pec, RNA in situ); (Pharyngula:High-pec, RNA in situ); 6 more
- tcf7: (Hatching:Long-pec, RNA in situ) PMID:19397905; (Pharyngula:Prim-5, RNA in situ) PMID:18065431; 1 more
- tcf7l2: (Pharyngula:Prim-5, RNA in situ) PMID:25151948; (Pharyngula:Prim-5, RNA in situ) PMID:12204269; 4 more
- tdgf1: (Segmentation:14-19 somites, RNA in situ); (Segmentation:10-13 somites, RNA in situ) PMID:27821532
- tecrb: (Segmentation:20-25 somites, RNA in situ); (Pharyngula:Prim-5, RNA in situ); 3 more
- tenm3: (Pharyngula:Prim-25, RNA in situ); (Segmentation:10-13 somites, RNA in situ) PMID:10495292; 8 more
- tenm4: (Segmentation:10-13 somites, RNA in situ) PMID:10495292; (Segmentation:26+ somites, RNA in situ) PMID:10495292
- tfap2a (transcription factor AP-2 alpha): (Pharyngula:Prim-25, RNA in situ); (Segmentation:20-25 somites, RNA in situ); 2 more
- tfap2c: (Pharyngula:Prim-5, RNA in situ) PMID:17724731; (Pharyngula:Prim-5, RNA in situ) PMID:17258188
- tgfa: (Larval:Day 5, RNA in situ) PMID:31763451
- th: (Pharyngula:Prim-25, RNA in situ) PMID:21148001; (Pharyngula:Prim-15, RNA in situ) PMID:24374659; 72 more
- th2: (Pharyngula:Prim-5, RNA in situ) PMID:20017209; (Larval:Protruding-mouth, RNA in situ) PMID:30765816
- thbs1b: (Pharyngula:Prim-25, RNA in situ); (Pharyngula:Prim-15, RNA in situ); 6 more
- thrb: (Hatching:Long-pec, RNA in situ) PMID:24877564
- tiparp: (Segmentation:14-19 somites, RNA in situ); (Segmentation:26+ somites, RNA in situ); 2 more
- tjp2b (tight junction protein 2b (zona occludens 2)): (Segmentation:14-19 somites, RNA in situ)
- tle3a (TLE family member 3, transcriptional corepressor a): (Hatching:Long-pec, RNA in situ); (Segmentation:14-19 somites, RNA in situ); 1 more
- tmem178bb (transmembrane protein 178Bb): (Segmentation:26+ somites, RNA in situ); (Segmentation:20-25 somites, RNA in situ); 3 more
- tmem59l: (Pharyngula:Prim-5, RNA in situ); (Pharyngula:Prim-15, RNA in situ); 5 more
- tmtc2a (transmembrane O-mannosyltransferase targeting cadherins 2a): (Segmentation:14-19 somites, RNA in situ)
- tnfrsf1a: (Hatching:Long-pec, RNA in situ) PMID:16888647
- tnfrsfa: (Hatching:Long-pec, RNA in situ) PMID:16888647
- tnfsf10l: (Hatching:Long-pec, RNA in situ) PMID:16888647
- tnr: (Larval:Protruding-mouth, RNA in situ) PMID:12867507; (Larval:Protruding-mouth, western) PMID:12867507; 1 more
- tp53inp1: (Pharyngula:Prim-25, RNA in situ); (Pharyngula:Prim-5, RNA in situ); 3 more
- tp73: (Pharyngula:Prim-5, RNA in situ) PMID:12859970; (Pharyngula:Prim-25, RNA in situ) PMID:12859970; 1 more
- tpbg1b: (Hatching:Long-pec, RNA in situ); (Pharyngula:Prim-25, RNA in situ); 6 more
- tpi1b: (Pharyngula:High-pec, RNA in situ); (Hatching:Long-pec, RNA in situ); 6 more
- tpm3: (Pharyngula:Prim-25, RNA in situ); (Pharyngula:Prim-15, RNA in situ)
- traf4a (tnf receptor-associated factor 4a): (Pharyngula:Prim-25, RNA in situ) PMID:15749085; (Pharyngula:High-pec, RNA in situ) PMID:15749085; 2 more
- trim46a: (Pharyngula:Prim-5, RNA in situ) PMID:33717417
- trim69: (Pharyngula:Prim-5, RNA in situ) PMID:27031046
- trim8b (tripartite motif containing 8b): (Segmentation:14-19 somites, RNA in situ) PMID:23118857
- trpc1: (Pharyngula:Prim-5, RNA in situ) PMID:24038627
- trpc3: (Pharyngula:Prim-5, RNA in situ) PMID:24038627
- trpc5b: (Hatching:Long-pec, RNA in situ) PMID:24038627
- tsc22d1: (Segmentation:20-25 somites, RNA in situ); (Segmentation:26+ somites, RNA in situ); 1 more
- tuba1b (tubulin, alpha 1b): (Segmentation:26+ somites, RNA in situ); (Segmentation:14-19 somites, RNA in situ); 2 more
- txnipa: (Segmentation:26+ somites, RNA in situ); (Pharyngula:Prim-5, RNA in situ); 1 more
- uacab: (Pharyngula:Prim-5, RNA in situ); (Segmentation:14-19 somites, RNA in situ); 4 more
- uchl1: (Segmentation:20-25 somites, RNA in situ); (Pharyngula:High-pec, RNA in situ); 5 more
- ucp1: (Adult, RNA in situ) PMID:21464954
- ucp2: (Adult, RNA in situ) PMID:21464954
- ucp3: (Adult, RNA in situ) PMID:21464954
- umps: (Pharyngula:Prim-5, RNA in situ); (Pharyngula:Prim-15, RNA in situ); 3 more
- unc119a2: (Pharyngula:Prim-5, RNA in situ) PMID:31055152
- unc5b (unc-5 netrin receptor B): (Hatching:Long-pec, RNA in situ); (Pharyngula:Prim-25, RNA in situ); 3 more
- unc5da: (Pharyngula:Prim-5, RNA in situ) PMID:23806443
- uncx: (Segmentation:14-19 somites, RNA in situ) PMID:31193955
- uncx4.1: (Segmentation:14-19 somites, RNA in situ) PMID:31193955; (Pharyngula:Prim-5, RNA in situ) PMID:31193955
- vasna: (Hatching:Long-pec, immunohistochemistry) PMID:26492970; (Pharyngula:Prim-25, immunohistochemistry) PMID:26492970; 1 more
- vasnb: (Hatching:Long-pec, immunohistochemistry) PMID:26492970; (Pharyngula:Prim-25, RNA in situ) PMID:26492970; 1 more
- vax1: (Segmentation:20-25 somites, RNA in situ) PMID:19528322; (Hatching:Long-pec, RNA in situ); 1 more
- vax2: (Segmentation:20-25 somites, RNA in situ) PMID:19528322
- vcam1b: (Segmentation:14-19 somites, RNA in situ)
- vcana: (Segmentation:14-19 somites, RNA in situ)
- vim: (Segmentation:20-25 somites, RNA in situ); (Pharyngula:Prim-5, RNA in situ); 2 more
- vip: (Larval:Day 5, RNA in situ) PMID:28648499
- vwc2: (Segmentation:14-19 somites, RNA in situ) PMID:28448525
- wars1: (Larval:Day 4, RNA in situ) PMID:34872004; (Larval:Protruding-mouth, RNA in situ) PMID:34872004; 2 more
- wdhd1: (Pharyngula:Prim-25, RNA in situ) PMID:38850245
- wdr81: (Hatching:Long-pec, RNA in situ) PMID:27390838
- wif1 (wnt inhibitory factor 1): (Pharyngula:Prim-5, RNA in situ) PMID:32179574; (Segmentation:14-19 somites, RNA in situ)
- wls: (Pharyngula:Prim-5, RNA in situ) PMID:26116173; (Pharyngula:Prim-5, RNA in situ); 8 more
- wnt1: (Pharyngula:Prim-5, RNA in situ) PMID:10207138; (Pharyngula:Prim-5, RNA in situ) PMID:26476142; 3 more
- wnt11: (Segmentation:14-19 somites, RNA in situ)
- wnt16: (Segmentation:20-25 somites, RNA in situ); (Pharyngula:High-pec, RNA in situ); 6 more
- wnt3: (Pharyngula:Prim-15, RNA in situ) PMID:19452545; (Segmentation:14-19 somites, RNA in situ) PMID:29289755; 3 more
- wnt3a: (Segmentation:10-13 somites, RNA in situ) PMID:22475147; (Pharyngula:Prim-5, RNA in situ) PMID:15147762; 1 more
- wnt4: (Segmentation:26+ somites, RNA in situ); (Segmentation:14-19 somites, RNA in situ); 2 more
- wnt7ba: (Segmentation:14-19 somites, RNA in situ) PMID:21300182; (Segmentation:20-25 somites, RNA in situ) PMID:21300182; 1 more
- wnt7bb: (Segmentation:10-13 somites, RNA in situ) PMID:21300182
- wnt8b: (Segmentation:20-25 somites, RNA in situ) PMID:17050627; (Hatching:Long-pec, RNA in situ); 4 more
- wu:fb17b11: (Pharyngula:Prim-25, RNA in situ)
- wu:fc24e06: (Segmentation:20-25 somites, RNA in situ)
- wu:fq19e02: (Pharyngula:Prim-5, RNA in situ)
- wwtr1: (Pharyngula:Prim-5, RNA in situ) PMID:26478012
- xrcc6: (Hatching:Long-pec, RNA in situ) PMID:17630212; (Pharyngula:Prim-5, RNA in situ) PMID:17630212; 1 more
- yap1: (Segmentation:14-19 somites, RNA in situ); (Segmentation:14-19 somites, RNA in situ) PMID:19393221; 8 more
- yars1: (Pharyngula:Prim-5, RNA in situ) PMID:34872004; (Larval:Protruding-mouth, RNA in situ) PMID:34872004
- ywhabl: (Pharyngula:Prim-5, RNA in situ) PMID:17127101
- ywhag1: (Segmentation:26+ somites, RNA in situ); (Pharyngula:Prim-5, RNA in situ); 9 more
- ywhah: (Hatching:Long-pec, RNA in situ) PMID:17127101; (Segmentation:14-19 somites, RNA in situ) PMID:17127101; 1 more
- ywhaqb: (Hatching:Long-pec, RNA in situ) PMID:17127101
- ywhaz: (Hatching:Long-pec, RNA in situ); (Pharyngula:High-pec, RNA in situ); 1 more
- zbtb10: (Segmentation:26+ somites, RNA in situ); (Segmentation:20-25 somites, RNA in situ); 3 more
- zdhhc15b: (Pharyngula:Prim-5, RNA in situ) PMID:26095893; (Hatching:Long-pec, RNA in situ) PMID:26095893
- zfhx4: (Pharyngula:Prim-25, RNA in situ); (Pharyngula:Prim-15, RNA in situ)
- zfp36l1a: (Segmentation:14-19 somites, RNA in situ); (Pharyngula:High-pec, RNA in situ); 1 more
- zgc:100829: (Segmentation:20-25 somites, RNA in situ); (Segmentation:26+ somites, RNA in situ); 1 more
- zgc:100846: (Pharyngula:Prim-15, RNA in situ); (Pharyngula:Prim-25, RNA in situ)
- zgc:113886: (Hatching:Long-pec, RNA in situ); (Pharyngula:Prim-15, RNA in situ); 6 more
- zgc:158403: (Larval:Day 5, RNA in situ)
- zgc:174888: (Hatching:Long-pec, RNA in situ); (Pharyngula:Prim-25, RNA in situ); 6 more
- zgc:77225: (Pharyngula:Prim-5, RNA in situ); (Segmentation:20-25 somites, RNA in situ); 4 more
- zgc:77375: (Segmentation:26+ somites, RNA in situ); (Pharyngula:Prim-5, RNA in situ); 1 more
- zgc:77784: (Larval:Day 5, RNA in situ)
- zgc:92827 (zgc:92827): (Pharyngula:Prim-5, RNA in situ); (Segmentation:26+ somites, RNA in situ); 1 more
- zic1: (Larval:Day 5, RNA in situ); (Pharyngula:Prim-15, RNA in situ); 10 more
- zic2a: (Pharyngula:Prim-5, RNA in situ) PMID:18248235; (Pharyngula:Prim-5, RNA in situ); 13 more
- zic3: (Segmentation:26+ somites, RNA in situ); (Hatching:Long-pec, RNA in situ); 8 more
- zic4 (zic family member 4): (Pharyngula:High-pec, RNA in situ); (Hatching:Long-pec, RNA in situ); 6 more
- zic5: (Pharyngula:Prim-5, RNA in situ) PMID:17215296; (Segmentation:20-25 somites, RNA in situ) PMID:17215296; 2 more
- znf385b: (Pharyngula:High-pec, RNA in situ); (Pharyngula:Prim-25, RNA in situ); 2 more
- znf488: (Pharyngula:Prim-5, RNA in situ); (Segmentation:26+ somites, RNA in situ); 1 more
- znf503: (Pharyngula:Prim-15, RNA in situ); (Segmentation:20-25 somites, RNA in situ); 6 more
- znf536: (Hatching:Long-pec, RNA in situ); (Pharyngula:Prim-5, RNA in situ); 6 more
- znrf1: (Segmentation:26+ somites, RNA in situ); (Segmentation:20-25 somites, RNA in situ); 1 more
- zp2.6: (Pharyngula:Prim-15, RNA in situ); (Pharyngula:Prim-25, RNA in situ)

Structure: diencephalon
The more posterior and ventral of two forebrain neuromeres, the other being the telencephalon; major derivatives are the eye cups, the brain pretectal region, the thalamus, hypothalamus, and epithalamus (including the habenula and epiphysis).
Identifier: ZFA:0000101
Parent terms: is a anatomical entity; is a multi-tissue structure; part of forebrain
Child terms with annotated genes: hypothalamus (619); hypophysis (248); optic stalk (94); third ventricle (62); synencephalon (72); diencephalic white matter (142); pretectum (113); preoptic area (246); epithalamus (811); caudal tuberculum (252); floor plate diencephalic region (11); thalamus (333); roof plate diencephalic region (4); diencephalic nucleus (263); diencephalic efferent neurons to the lateral line (1); ventro-rostral cluster (29)
